GO term: GTP cyclohydrolase I regulator activity
Species: Canis lupus familiaris
Database: Gene Ontology annotations
Description: Binds to and modulates the activity of GTP cyclohydrolase I. GTP cyclohydrolase I activity catalyzes the reaction: GTP + 2 H2O = formate + 2-amino-4-hydroxy-6-(erythro-1,2,3-trihydroxypropyl)-dihydropteridine triphosphate.
Identifier: GO:0060308
Parent terms: is a enzyme regulator activity
Aspect: molecular function
Evidence codes: IBA biological aspect of ancestor

Genes annotated directly (1):
- GCHFR (GTP cyclohydrolase I feedback regulator): enables, IBA
